Organism: Escherichia coli K-12
Source: Gene Ontology annotations
Aspect: molecular function
Evidence codes: IBA biological aspect of ancestor; IDA direct assay; IEA electronic annotation

Genes annotated directly (1):
- hisG: enables, IDA PMID:4909873; IEA; IBA

GO term: ATP phosphoribosyltransferase activity
Catalysis of the reaction: 1-(5-phospho-D-ribosyl)-ATP + diphosphate = ATP + 5-phospho-alpha-D-ribose 1-diphosphate.
Identifier: GO:0003879
Parent terms: is a pentosyltransferase activity
